Organism: Saccharomyces cerevisiae
Source: YeastEnrichr library GO Biological Process 2018
Set type: genes annotated to a Gene Ontology biological process

Genes (15):
CSL4, DBP2, DIS3, MTR3, MTR4, PAP2, RRP4, RRP40, RRP42, RRP43, RRP45, RRP46, RRP6, SKI6, TRF5

Gene list: nuclear polyadenylation-dependent mRNA catabolic process (GO:0071042)
